Transcription factor: MAX (MYC associated transcriptional regulator X)
Species: Homo sapiens
Database: ChEA3 tissue library, hematopoietic
Content: genes co-expressed with the factor in samples of this tissue

Co-expressed genes (300):
TPM3, RAB7A, NXT1P1, HTR3C, RBM22P5, LLNLR-271C9.1, RP1-81D8.6, TNN, CTC-360J11.7, ZDHHC20P2, RIPPLY2, RAC2, AP000654.5, RP4-620E11.5, RP11-241F15.3, OR5AR1, CICP5, RP11-447H19.4, TRAV8-7, AC011233.2, RP11-757H14.2, AGXT2, SRSF5, ATRNL1, DOK1,
CPA3, TUBB1, RNPEPL1, RP1-152L7.5, AC023347.2, FLI1, RP11-56H7.2, RP11-535E8.2, SLC4A10, ARHGAP25, RP11-64K10.1, ITGB3, CICP24, ARF3, MSN, NCKAP1L, HNRNPK, FERMT3, ANP32A, KRT8P17, FAM90A14, RP11-90P5.1, PRKAR1A, AC113404.1, TAGLN2,
TEX44, FAM217A, RP11-125F14.2, SLC25A6, GP1BA, SUPT4H1, RAB5B, PPBP, MRGPRX3, H3-3A, HLA-S, RHOA, CMTM5, GLUL, MADD, RP11-723O4.3, PTGS1, SCCPDH, ACTB, PRSS57, KRT87P, LGALS9, SLC24A3, OS9, CILK1,
RPL22, CHST11, CLIC1, LMO2, TPT1, SATL1, RP11-1006G14.5, SCAMP2, RNF167, POLR2A, CAPNS1, ICAM3, MTRNR2L8, PTTG1IP, CIRBP, CCNI, BPY2, BPY2B, BPY2C, TPM4, CSDE1, RP11-349A22.3, NFE2, RP13-93L13.1, GPX1,
GNAI2, TLR3, NRGN, ITGA2B, EPHX1, CTSA, LPCAT2, LAPTM4A, CELF2, GRAP2, LY6G6F, PPIP5K1, GP9, PAICSP1, TWF2, HGD, TMBIM1, ELOVL1, PRELID3BP6, PFN1, ARPC1B, POM121, RPL31, FYB1, WDR1,
ARAF, LHX3, CPSF7, AP2M1, DNAH12, SF3B4, RPL26, ESYT2, USP20, ITM2B, CAVIN2, RPLP2, NUCB1, VCL, TLN1, BAK1, IGKV1-13, TRGV7, LASP1, RPL18, MTPN, RP11-392O18.2, CBFA2T3, TALDO1, RPL6,
HCLS1, TMSB4X, MYH9, PRR13, MACROH2A1, ARF1, AC012314.1, AC012314.2, AC012314.3, AC012314.4, AC012314.5, AC012314.6, CELA2B, ERLIN1, EIF4H, ZYX, DOCK2, ARHGEF6, RFTN1, RPS17, ACTR2, TRBV5-4, NACA, LCP2, CAPN1,
TAF15, TMPPE, RP11-546B8.3, TREML1, RP11-602M11.4, GTF3C3, UBAP1, CLEC1B, RPL28, PMVK, CFL1, YBX1, UNC13D, GDAP1L1, PBX2, SZRD1, TKT, MSL1, ARHGEF2, ESYT1, CANX, PGD, ELF4, CXCR2P1, CALR,
TGOLN2, MTRNR2L6, PTP4A1P1, RPS15, PRG2, CAP1, AL513122.1, ZNF185, RPS4X, HNRNPUL1, AFF2, FXYD5, PES1, GET3, WDR19, HLA-A, TGFB1, LIN7A, CMIP, NUTM2D, NIN, TPP1, TRAPPC1, EEF1D, RPL37,
CD82, SEPTIN6, FURIN, BLOC1S5-TXNDC5, PDE6H, SND1, XRCC1, SLC8B1, MT-ND4L, ABTB1, PDIA3, GTF2I, APEX1, SYNGAP1, LAMTOR1, AC018755.18, GPBP1L1, KMT2D, ATXN2L, AP000344.4, MUC6, UQCRHP2, ERICH6B, SRRM2, ARHGAP35,
PYCR2, CSF2RB, SPATA22, DYNLL2, F13A1, SF3A1, WIPF1, HPGDS, RIN3, SELPLG, ATP6AP1, HDAC1, RPN1, KLHL11, TGFBR3, CHTF8, MARK2, MT-ATP8, RUNX1, NOTCH1, ORMDL3, SMIM17, SP1, SCAF4, CALM3,
NRROS, RAB32, TBC1D13, ANP32B, CNN2, CSF3R, ENSA, RPL11, WDTC1, RPL32, SPNS2, GNA15, RP11-356M17.1, COPE, ITGA6, WAS, ATXN7L3, HNRNPA2B1, MTRNR2L1, TDRD12, KDM5C, TMED9, KIF2A, GRIK5, CNOT3
